# CGE_281, allen brain

Organism: Homo sapiens
Source: Human Reference Atlas ASCT+B tables
Organ: allen brain
References: Siletti, Kimberly et al. 2022. "Transcriptomic diversity of cell types across the adult human brain." bioRxiv. https://doi.org/10.1101/2022.10.12.511898; https://doi.org/10.1101/2022.10.12.511898

Gene markers (2):
- HTR3A (5-hydroxytryptamine receptor 3A)
- EDNRA (endothelin receptor type A)

Located in: gray matter of forebrain
